# acyl-CoA dehydrogenase activity

Organism: Arabidopsis thaliana
Source: Gene Ontology annotations
Aspect: molecular function
Evidence codes: IBA biological aspect of ancestor; IEA electronic annotation

Catalysis of the reaction: a 2,3-saturated acyl-CoA + H+ oxidized [electron-transfer flavoprotein] = a (2E)-enoyl-CoA + reduced [electron-transfer flavoprotein].

Genes annotated directly (3):
- IBR3 (acyl-CoA dehydrogenase-like protein): enables, IBA
- ACX4 (acyl-CoA oxidase 4): enables, IEA
- IVD (isovaleryl-CoA-dehydrogenase): enables, IEA

Identifier: GO:0003995
Synonyms: acyl CoA dehydrogenase activity; acyl coenzyme A dehydrogenase activity; acyl-CoA reductase activity
Parent terms: is a oxidoreductase activity, acting on the CH-CH group of donors, with a flavin as acceptor
Child terms with annotated genes: short-chain fatty acyl-CoA dehydrogenase activity (1)
